Organism: Homo sapiens
Source: Alliance of Genome Resources disease annotations
Evidence codes: IAGP association of genotype and phenotype

Associated genes (1):
- SCYL2 (SCY1 like pseudokinase 2): implicated, IAGP

Disease: arthrogryposis multiplex congenita-4
An arthrogryposis multiplex congenita that has material basis in homozygous mutation in the SCYL2 gene on chromosome 12q23.
Identifier: DOID:0080980
Synonyms: AMC4; AMCNACC; neurogenic arthrogryposis multiplex congenita 4 with agenesis of the corpus callosum; neurogenic arthrogryposis multiplex congenita with agenesis of the corpus callosum; SCYL2-RELATED DISORDER; Zain syndrome
Parent terms: is a arthrogryposis multiplex congenita
